Relations of Homo sapiens CSGALNACT1 in curated interaction databases, through Pathway Commons

CSGALNACT1 interacts with ACIN1 (BioGRID) [PMID 22939629]; ACTR6 (BioGRID) [PMID 33961781]; ARFGEF1 (IntAct/BioGRID) [PMID 26186194, 28514442, 33961781]; ARFGEF2 (IntAct/BioGRID) [PMID 26186194, 28514442, 33961781]; ATP2B3 (IntAct/BioGRID) [PMID 26186194, 28514442, 33961781]; BRD8 (BioGRID) [PMID 33961781]; CALHM4 (BioGRID) [PMID 33961781]; CALML3 (BioGRID) [PMID 33961781]; CRYAB (BioGRID) [PMID 33961781]; CRYBG1 (BioGRID) [PMID 33961781]; CSGALNACT2 (IntAct/BioGRID) [PMID 26186194, 28514442, 33961781]; CST6 (BioGRID) [PMID 33961781]; CTSV (BioGRID) [PMID 33961781]; DMAP1 (BioGRID) [PMID 33961781]; DNMT1 (BioGRID) [PMID 33961781]; DSC2 (BioGRID) [PMID 33961781]; DSC3 (BioGRID) [PMID 33961781]; DSG3 (BioGRID) [PMID 33961781]; DSG4 (BioGRID) [PMID 33961781]; DUSP14 (BioGRID) [PMID 33961781]; EP400 (BioGRID) [PMID 33961781]; EPC1 (BioGRID) [PMID 33961781]; FAM234B (BioGRID) [PMID 26186194, 33961781]; FBP1 (BioGRID) [PMID 33961781]; GPRC5B (IntAct/BioGRID) [PMID 26186194, 28514442].
CSGALNACT1 interacts with H1-5 (BioGRID) [PMID 33961781]; HEPHL1 (BioGRID) [PMID 33961781]; IVL (BioGRID) [PMID 33961781]; LCN2 (BioGRID) [PMID 33961781]; LGALS7 (BioGRID) [PMID 33961781]; LGALS7B (BioGRID) [PMID 33961781]; LPCAT3 (BioGRID) [PMID 33961781]; LRRC15 (BioGRID) [PMID 33961781]; LYG2 (BioGRID) [PMID 33961781]; NEU2 (BioGRID) [PMID 33961781]; PADI3 (BioGRID) [PMID 33961781]; PKP1 (BioGRID) [PMID 33961781]; PLCD1 (BioGRID) [PMID 33961781]; PLP2 (BioGRID) [PMID 33961781]; POF1B (BioGRID) [PMID 33961781]; PPP2CA (BioGRID) [PMID 33961781]; PPP2R2D (BioGRID) [PMID 33961781]; PRKN (BioGRID) [PMID 35256949]; S100A3 (BioGRID) [PMID 33961781]; SELENBP1 (BioGRID) [PMID 33961781]; SERPINB13 (BioGRID) [PMID 33961781]; SLC30A1 (IntAct/BioGRID) [PMID 26186194, 28514442, 33961781]; SPAG4 (IntAct/BioGRID) [PMID 32296183]; SPINK5 (BioGRID) [PMID 33961781]; SRCAP (BioGRID) [PMID 33961781].
CSGALNACT1 interacts with STX6 (BioGRID) [PMID 22939629]; TGM1 (BioGRID) [PMID 33961781]; TGM3 (BioGRID) [PMID 33961781]; TGOLN2 (BioGRID) [PMID 35696571]; TIMELESS (IntAct/BioGRID) [PMID 26186194, 28514442]; TMEM214 (IntAct/BioGRID) [PMID 26186194, 28514442, 33961781]; TMUB1 (BioGRID) [PMID 26186194]; TMX4 (IntAct/BioGRID) [PMID 26186194, 28514442, 33961781]; TRRAP (BioGRID) [PMID 33961781]; VPS72 (BioGRID) [PMID 33961781]; VSIG8 (BioGRID) [PMID 33961781]; YEATS4 (BioGRID) [PMID 33961781].